microRNA set: Neoplasms Germ Celland Embryonal
Species: Homo sapiens
Database: miEAA, MNDR precursor

microRNAs (139):
- hsa-let-7a-1
- hsa-let-7a-2
- hsa-let-7a-3
- hsa-let-7f-2
- hsa-mir-1-1
- hsa-mir-1-2
- hsa-mir-101-1
- hsa-mir-101-2
- hsa-mir-103a-1
- hsa-mir-103a-2
- hsa-mir-103b-1
- hsa-mir-103b-2
- hsa-mir-105-1
- hsa-mir-105-2
- hsa-mir-1184-1
- hsa-mir-1233-1
- hsa-mir-1233-2
- hsa-mir-124-1
- hsa-mir-124-2
- hsa-mir-124-3
- hsa-mir-125b-1
- hsa-mir-125b-2
- hsa-mir-128-1
- hsa-mir-128-2
- hsa-mir-1285-1
- hsa-mir-1285-2
- hsa-mir-129-1
- hsa-mir-129-2
- hsa-mir-1302-1
- hsa-mir-1302-2
- hsa-mir-1302-3
- hsa-mir-1302-4
- hsa-mir-1302-5
- hsa-mir-1302-6
- hsa-mir-1302-7
- hsa-mir-1302-8
- hsa-mir-133a-1
- hsa-mir-133a-2
- hsa-mir-135a-1
- hsa-mir-135a-2
- hsa-mir-138-1
- hsa-mir-138-2
- hsa-mir-151a
- hsa-mir-153-1
- hsa-mir-153-2
- hsa-mir-16-1
- hsa-mir-16-2
- hsa-mir-181a-1
- hsa-mir-181a-2
- hsa-mir-181b-1
- hsa-mir-181b-2
- hsa-mir-194-1
- hsa-mir-194-2
- hsa-mir-196a-1
- hsa-mir-196a-2
- hsa-mir-1972-1
- hsa-mir-199a-1
- hsa-mir-199a-2
- hsa-mir-19b-1
- hsa-mir-19b-2
- hsa-mir-203a
- hsa-mir-218-1
- hsa-mir-218-2
- hsa-mir-24-1
- hsa-mir-24-2
- hsa-mir-26a-1
- hsa-mir-26a-2
- hsa-mir-29b-2
- hsa-mir-30c-1
- hsa-mir-30c-2
- hsa-mir-3130-1
- hsa-mir-3130-2
- hsa-mir-3179-1
- hsa-mir-3179-2
- hsa-mir-3179-3
- hsa-mir-320b-1
- hsa-mir-320b-2
- hsa-mir-320c-1
- hsa-mir-320c-2
- hsa-mir-320d-1
- hsa-mir-320d-2
- hsa-mir-329-1
- hsa-mir-329-2
- hsa-mir-371a
- hsa-mir-376a-1
- hsa-mir-376a-2
- hsa-mir-378d-1
- hsa-mir-378d-2
- hsa-mir-450a-1
- hsa-mir-450a-2
- hsa-mir-451a
- hsa-mir-486-1
- hsa-mir-509-1
- hsa-mir-509-2
- hsa-mir-509-3
- hsa-mir-512-1
- hsa-mir-512-2
- hsa-mir-513a-1
- hsa-mir-513a-2
- hsa-mir-514a-1
- hsa-mir-514a-2
- hsa-mir-514a-3
- hsa-mir-515-1
- hsa-mir-515-2
- hsa-mir-516a-1
- hsa-mir-516a-2
- hsa-mir-516b-1
- hsa-mir-516b-2
- hsa-mir-518a-1
- hsa-mir-518a-2
- hsa-mir-519a-1
- hsa-mir-519a-2
- hsa-mir-521-1
- hsa-mir-521-2
- hsa-mir-526a-1
- hsa-mir-526a-2
- hsa-mir-548a-1
- hsa-mir-548a-2
- hsa-mir-548a-3
- hsa-mir-548d-1
- hsa-mir-548d-2
- hsa-mir-550a-1
- hsa-mir-550a-2
- hsa-mir-550a-3
- hsa-mir-550b-1
- hsa-mir-550b-2
- hsa-mir-663a
- hsa-mir-664a
- hsa-mir-7-1
- hsa-mir-7-2
- hsa-mir-7-3
- hsa-mir-9-1
- hsa-mir-9-2
- hsa-mir-9-3
- hsa-mir-92a-1
- hsa-mir-92a-2
- hsa-mir-941-1
- hsa-mir-941-3
- hsa-mir-941-4
